mega-corpus-callosum syndrome with cerebellar hypoplasia and cortical malformations
Xenopus tropicalis, Alliance of Genome Resources disease annotations

A syndromic intellectual disability characterized by global developmental delay, impaired intellectual development, and characteristic brain abnormalities that has material basis in heterozygous mutation in the MAST1 gene on chromosome 19p13.13.

Identifier: DOID:0111403
Synonyms: MAST1-RELATED CONDITION; MCCCHCM
Parent terms: is a autosomal dominant disease; is a syndromic intellectual disability
Evidence codes: IEA electronic annotation

Associated genes (1):
- mast1 (microtubule associated serine/threonine kinase 1): implicated via orthology, IEA based on MAST1 (Hsa), Mast1 (Mmu)
